GO term: U2-type post-mRNA release spliceosomal complex
Species: Candidozyma auris
Database: Gene Ontology annotations
Description: A spliceosomal complex that is formed following the release of the spliced product from the post-spliceosomal complex and contains the excised intron and the U2, U5 and U6 snRNPs.
Identifier: GO:0071008
Synonyms: major post-mRNA release spliceosomal complex; U2/U5/U6 snRNP complex; U2/U5/U6 tri-snRNP complex
Parent terms: is a U2-type spliceosomal complex; is a post-mRNA release spliceosomal complex
Aspect: cellular component
Evidence codes: IEA electronic annotation

Genes annotated directly (1):
- B9J08_002121: part of, IEA
